peptide catabolic process
Rattus norvegicus, Gene Ontology annotations

The chemical reactions and pathways resulting in the breakdown of peptides, compounds of 2 or more (but usually less than 100) amino acids where the alpha carboxyl group of one is bound to the alpha amino group of another.

Identifier: GO:0043171
Synonyms: peptide breakdown; peptide catabolism; peptide degradation
Parent terms: is a peptide metabolic process; is a catabolic process
Child terms with annotated genes: neuropeptide catabolic process (5)
Aspect: biological process
Evidence codes: IBA biological aspect of ancestor; IDA direct assay; IEA electronic annotation; IMP mutant phenotype; ISO sequence orthology; ISS sequence or structural similarity; TAS traceable author statement

Genes annotated directly (17):
- Ace (angiotensin I converting enzyme): involved in, IDA PMID:16148611; ISO
- Adamts13 (ADAM metallopeptidase with thrombospondin type 1 motif, 13): involved in, IEA; ISO
- Anpep (alanyl aminopeptidase, membrane): involved in, IMP PMID:12110004; IBA
- Cpa4 (carboxypeptidase A4): involved in, ISO
- Cpe (carboxypeptidase E): involved in, IDA PMID:2822027
- Cpq (carboxypeptidase Q): involved in, ISS; IBA; IEA; ISO
- Enpep (glutamyl aminopeptidase): involved in, IDA PMID:12110004; IBA
- Erap1 (endoplasmic reticulum aminopeptidase 1): involved in, IBA
- Ide (insulin degrading enzyme): involved in, TAS PMID:11809755; ISS; IBA; IEA; 1 more
- Lnpep (leucyl and cystinyl aminopeptidase): involved in, IMP PMID:16967782; IDA PMID:7559527
- Lta4h (leukotriene A4 hydrolase): involved in, ISS; IBA; IEA; ISO
- Naaladl1 (N-acetylated alpha-linked acidic dipeptidase-like 1): involved in, ISS; ISO
- Nln (neurolysin): involved in, IDA PMID:12500972; IEA
- Npepps (aminopeptidase puromycin sensitive): involved in, IBA
- Thop1 (thimet oligopeptidase 1): involved in, IDA PMID:12500972; IEA
- Tpp1 (tripeptidyl peptidase 1): involved in, ISO; ISS PMID:14609438
- Trhde (thyrotropin-releasing hormone degrading enzyme): involved in, IBA

Further genes annotated to more specific terms (3):
- Mme (membrane metallo-endopeptidase)
- Ctsh (cathepsin H)
- Ece1 (endothelin converting enzyme 1)
